# magnesium ion homeostasis

Organism: Homo sapiens
Source: Harmonizome dataset GO Biological Process Annotations 2025
Set type: biological process
Association: gene-biological process associations from curated gene annotations
Measurement: association by literature curation

Any process involved in the maintenance of an internal steady state of magnesium ions within an organism or cell. (Gene Ontology, GO_0010960)

Genes (9):
ANK3, CNNM1, CNNM2, CNNM3, CNNM4, KCNA1, SLC41A1, TMEM94, TRPM7

Link: http://amigo.geneontology.org/amigo/term/GO:0010960
